ABI2
Homo sapiens, Enrichr library BioPlex 2017

Set type: proteins that physically interact with the named protein or belong to its complex
Resource: http://bioplex.hms.harvard.edu/

Genes (39):
- NCK2 (NCK adaptor protein 2)
- OBSL1 (obscurin like cytoskeletal adaptor 1)
- CYFIP1 (cytoplasmic FMR1 interacting protein 1)
- IKBIP (IKBKB interacting protein)
- CASKIN2 (CASK interacting protein 2)
- WASF2 (WASP family member 2)
- NHSL3 (NHS like 3)
- BRK1 (BRICK1 subunit of SCAR/WAVE actin nucleating complex)
- NCKAP1 (NCK associated protein 1)
- WASF3 (WASP family member 3)
- C10orf88 (chromosome 10 open reading frame 88)
- PCMT1 (protein-L-isoaspartate (D-aspartate) O-methyltransferase)
- UBR3 (ubiquitin protein ligase E3 component n-recognin 3)
- NCKAP1L (NCK associated protein 1 like)
- WASF1 (WASP family member 1)
- GRN (granulin precursor)
- ABL1 (ABL proto-oncogene 1, non-receptor tyrosine kinase)
- RAPH1 (Ras association (RalGDS/AF-6) and pleckstrin homology domains 1)
- ABI1 (abl interactor 1)
- TRIM32 (tripartite motif containing 32)
- GARRE1 (granule associated Rac and RHOG effector 1)
- AMZ1 (archaelysin family metallopeptidase 1)
- CYFIP2 (cytoplasmic FMR1 interacting protein 2)
- HOMER3 (homer scaffold protein 3)
- CBLC (Cbl proto-oncogene C)
- NHSL2 (NHS like 2)
- EXOC7 (exocyst complex component 7)
- ZNF511 (zinc finger protein 511)
- NHSL1 (NHS like 1)
- LHX4 (LIM homeobox 4)
- TNIP1 (TNFAIP3 interacting protein 1)
- CGB2 (chorionic gonadotropin subunit beta 2)
- SASS6 (SAS-6 centriolar assembly protein)
- ABL2 (ABL proto-oncogene 2, non-receptor tyrosine kinase)
- TIMM50 (translocase of inner mitochondrial membrane 50)
- CEP44 (centrosomal protein 44)
- RGPD5 (RANBP2 like and GRIP domain containing 5)
- UBXN11 (UBX domain protein 11)
- CCDC22 (CCC complex scaffolding subunit CCDC22)
